Organism: Homo sapiens
Source: Harmonizome dataset TISSUES Experimental Tissue Protein Expression Evidence Scores
Set type: tissue
Association: protein-tissue associations by integrating evidence from experimental studies
Measurement: association by data aggregation

Genes (725):
AHNAK, RPS6KC1, SPTBN4, SPTBN2, APOB, KRT24, FLNC, DYNC1H1, COBL, HSPG2, TAF1, DDI1, TLN1, LAMA5, ZEB1, GPI, LAMA1, NKTR, ACTB, CYCS, SRP9, C4B, VCL, SDHD, SUMO2,
DPM1, ANXA2, EEF1A1, DRD4, PSPC1, UBE2V2, CD24, VWF, C4A, PSMA4, FLNA, NPM1, MMADHC, CALM2, KRT7, HIGD1A, GP2, FLNB, FTL, LAMB2, LAMC1, LAMP1, NUP93, CLTCL1, MT-ATP8,
PPIB, B2M, CLU, MYOF, SPP1, DNASE1L3, UBC, RSL24D1, NUCLEOLIN, GAPDH, A2M, FTH1, REG3A, RPL4, TNC, LCN2, RPL6, OLFM4, LDHB, FUS, TMSB4X, KRT14, IRF7, ATP5F1A, ALB,
HSP90AB1, RACK1, CLTC, GKAP1, ATP5F1C, RFPL4A, TF, SPARC, TOMM20, ACTN2, HSP90B1, EIF3L, NDUFB5, MGA, TPT1, PRDX1, HSPA8, LUM, PRDX3, APLP2, SCP2, GABARAP, MYL6, GRN, FCGBP,
ATP1A1, PDZD9, P4HB, VCP, MUC5B, RPLP0, SQSTM1, CCN2, HADHA, ATP5MC2, HIF1A, ALYREF, CORO2A, MYLK, MYL9, CCL2, CYBRD1, SRP14, TLN2, RAMAC, PDIA4, CD164, MUC1, TXNDC9, TMEM176B,
GCDH, DHRS2, AKR1C3, RHOA, CHAMP1, RTN4, RNASE1, SERPINE1, RBM39, CAPNS1, NR4A1, RPL31, RPL37, AP2M1, TM4SF1, RPL35, TM4SF4, CCDC80, SLC25A3, RHOB, HEXIM1, C1QB, EIF4G2, S100A6, RPL38,
EIF1, RPL36, RPL34, HBB, C1R, RPL32, RPL30, ATF4, C1S, SLC3A2, S100A2, TPM1, CD63, MDM2, SERPINF1, PFDN5, CA13, CD74, RPS3A, PPP2R3C, NQO1, TPM4, TPM2, TCFL5, PLPP1,
GNAS, BSG, YWHAZ, MFAP4, LGALS4, ATP1B1, RPL27A, SELENOW, ADH1B, LGALS1, LGALS2, LGALS3, CNN1, CNN3, TGFBI, AOX1, FBLN5, TSC22D1, TSC22D3, PPP1R8, FN1, CXCL8, NDUFA8, SDCBP, SCAF8,
RBMX, OGN, FBLN1, JCHAIN, MYO1A, MYOG, RBPMS, ACE2, LTF, FBXO28, PCCB, CST3, PICALM, OSTC, LAMA2, LAMA4, CCN1, C1QC, C1QA, SERPING1, SERPINA1, TSPAN3, DAD1, COPA, DDX17,
STK24, ATP5PB, TAGLN2, GSN, POLD1, GSTK1, SERBP1, CYB5A, MYO5B, ELOB, PPM1G, C3, C7, C5, SOCS3, ARPC2, TSPAN8, THBS1, DSTN, COL3A1, LOC653739, GTF2I, SF3B1, CNIH1, SRGN,
STMN1, DUSP1, ACTA2, PDS5B, HTRA1, FKBP8, GPX2, GPX4, SND1, RPL10A, TFF3, RPL23, RPL26, HSP90AA1, HSPA9, GC, HNRNPDL, RPS4X, VASP, SLC25A5, RPS6, RPS5, RPS3, RPS2, RPS9,
RPS8, RPL29, RPL28, RPL27, BGN, SPARCL1, ACTG1, ATP6V0E1, NDRG2, SRSF5, SRSF6, SRSF3, PIGR, AKAP1, GUK1, ARHGDIB, CES1, EEF2, IFITM2, TENT4A, COX7C, GNAI2, RPS13, COX4I1, CFL1,
LDHA, ACTG2, RPS15A, IFITM3, IFITM1, AKAP12, RPL41, ENAH, SEPTIN2, SARAF, CSRP1, MVP, SRMS, CD99, ALDOA, TRAP1, ELF3, RPS12, RPS11, RPS17, MIR1244-1, CDK9, RPL15, RPL10, RPL11,
RPL13, RPL18, RPL19, PDZK1IP1, MORF4L2, SAT1, MYH11, SF3A1, SLC9A3, FAU, HNRNPA2B1, SGK1, CXCL12, POLR2K, RPS16, RPS14, RPS19, EIF4A1, EIF4A2, RAB11A, PARK7, VIM, DAP, CSDE1, COL1A1,
ARF1, ARF4, CD44, COL6A3, SLPI, PCBP2, RHOC, DNPEP, SSR2, SSR4, PGK2, PGK1, CKAP5, HNRNPK, HNRNPM, HNRNPC, HNRNPF, CD59, SH3BGRL, OAZ1, EEF1G, EEF1D, RPL8, RPL5, EMP1,
TMBIM6, EMILIN1, RPL37A, FOS, KIAA0753, AEBP1, SOD2, SOD1, CUZD1, SERPINA3, SERPINA5, GEM, RPS24, RPS25, RPS23, RPS20, RPS29, RPL3, ACO2, ITM2B, ZC3H18, PSAP, APP, IGFBP7, IGFBP4,
TXNIP, VIL1, SRRM2, AKR1B10, H3-3A, CCL20, MYF5, MYF6, MYOD1, KASH5, LMNA, NOL4L, CTNNA1, KLF6, PTGES3, UGT2B15, EDF1, DUOX2, CDHR5, HSPA1B, HSPA1A, LAPTM4A, MAT2A, RPS21, S100A11,
S100A10, UBL5, HDAC2, CST1, KRT5, TCEAL9, CRTAP, BACC1, REG1A, REG1B, ACTN1, ACTN4, LGMN, TUBA1B, TUBA1A, STOM, TPSAB1, CALR, PAH, DCN, RGS5, RGS1, RGS2, TIMP1, MGP,
CFB, VMP1, CALM1, CHMP5, TAGLN, PECR, NPC2, BTG2, PSMB4, SELENOF, NBL1, ENO1, MCL1, GHITM, BOC, PLTP, AKR7A2, SLC38A2, YBX3, MXRA8, ITGB1, SLC37A1, FGA, FGB, HNRNPL,
GOLGB1, IFNB1, MAP7, UBTF, COPS5, DYNLL1, EGR1, SFRP2, COL1A2, COL6A1, PABPC1, DCTN2, UBA52, NID2, NID1, HSPD1, CTSH, CTSK, CTSB, CTSC, CTSD, GLUL, LYZ, RPL7A, GSTA1,
CNBP, RPSA2, PPIA, COL6A2, PYGB, ANXA1, RBM8A, CANX, GREM1, DNAJB1, EIF3E, SKP1, DAZAP2, ERP29, ABCA13, TIMP3, TIMP2, KANK2, ANXA5, KARS1, TMEM59, MGST1, TMSB10, AGRN, AGR2,
ANXA9, ANXA6, MYL12B, MYL12A, NAP1L1, ANXA4, DDX5, HLA-C, H3-4, HMGB1, MMUT, LAMP2, ASAH1, CAPZB, TKT, SVIL, GSTP1, BTF3, NNMT, GPNMB, PKM, AQP1, SIL1, ATP5MF, PAFAH1B1,
NAE1, MMP7, MMP2, CD81, FSTL1, UBB, FGF19, EIF3H, TGM2, CCNI, APOA5, ANPEP, ME2, ATP5F1B, SLC40A1, CPM, NEFH, CPQ, DEPP1, LPP, ACADVL, CIRBP, DES, MRPS22, LMNB1,
LMNB2, ZFP36, IFI27, TRIP6, HNRNPH1, EFEMP1, CMTM2, CALD1, TCN1, MMP14, PTGDS, RAB7A, LGALS3BP, THY1, FXYD2, ALDH1A1, ARFGEF2, KRT19, FOSB, RPL35A, HDLBP, NCF1, NRIP1, LAMA3, DSP,
ZGRF1, ZBTB7C, S100A9, PALLD, UBE2E1, TMED10, RPL36AL, UBA1, PMP22, NFKBIA, ERGIC3, CD9, CTSS, CTSZ, S100A4, TMEM123, EIF3K, EIF3A, MAP1A, EPB41L2, IFI30, TUBA1C, NDUFB4, LAMB1, TLE5,
NPEPPS, PLA2G2A, PFN1, ASS1, STIP1, DYNLRB1, EIF3M, HRNR, PEA15, RNASEK, HNRNPA3, ZFP36L1, AHNAK2, CAP1, VPS13C, ZFAND3, NUMA1, FBN3, CAND1, YWHAQ, PDLIM3, KTN1, KRT17, FHL1, RPLP2,
LRPPRC, RPL13A, PCP4, LAPTM5, HSPB1, CSPG4, EPRS1, FABP5, RPL7, SNX3, ATP5ME, TRAM1, ATP5MK, ATP11A, DHX9, PDLIM1, CCDC150, HUWE1, SLMAP, CAV1, TXNDC5, PZP, SPINK1, PLIN4, ATP5PD,
IGFBP3, MATR3, FYCO1, IDH1, ATP5PO, QARS, TRIM25, CD52, YWHAB, PKIG, PTP4A2, RPS4Y1, PLD3, TNS3, XBP1, PCBP1, PPL, HPGD, PSME1, GCC1, DCTN1, UQCRH, PTPN2, YWHAE, CKB,
COX6B1, FXYD3, MRFAP1, WDR1, IFI16, DRP2, KANK1, TNFAIP2, PIK3CG, KANK4, COX6C, RBM3, FASN, CHI3L1, ACTC1, AQP3, PSCA, TEX14, FLG2, UPK3A, SNCG, CP, KRT222, KRT13, FLG

Set: bladder
A membranous sac in animals that serves as the receptacle of a liquid or contains gas. (BRENDA Tissue and Enzyme Source Ontology, BTO_0000123)
